Organism: Homo sapiens
Source: Harmonizome dataset HuGE Navigator Gene-Phenotype Associations
Set type: phenotype
Association: gene-phenotype associations by automated GWAS curation
Measurement: genetic association by text-mining

Genes (11):
CD14, HLA-DQA1, HLA-DQB1, IFNG, IL10, IL1B, IL1RN, MIR146A, NLRP3, TLR4, TNF

Gene list: Fallopian Tube Diseases
